Transcription factor: INSM1 (INSM transcriptional repressor 1)
Species: Homo sapiens
Database: ChEA3 tissue library, lung
Content: genes co-expressed with the factor in samples of this tissue

Co-expressed genes (300):
KIF5C VWA5B2 DCX XKR7 SH3GL2 PPM1E SCG3 UNC13A SYP ELAVL4 ATP1A3 BTBD17 CRMP1 FOXN4 ACTL6B ATP2B3 TMEM151B CACNA1B NGB SEPTIN3 ELAVL2 CBLN1 ADAM22 TMEM121B KIF1A
CAMKV TAGLN3 TRIM9 UNC5A CDK5R2 ZIC2 GDAP1L1 KCNH8 TTBK1 SOWAHA PPP1R17 SCRT1 TMEM179 NOL4 RIMS4 BEX1 CARMIL3 RGS8 CBFA2T2 HES6 SLIT1 KIF5A STXBP5L TLCD3B IGLVIVOR22-1
CCDC188 MTCL3 KCNC1 SCAMP5 KLHL14 PEX5L DDC JPH4 NHLH2 CELF3 CDK5R1 NEUROD4 GRIA2 KCNA1 CCDC92B ST8SIA3 SCGB1D2 RNF182 NEUROD6 BSN SNAP91 CAMK2N2 BRSK2 HEPACAM2 RHBDL3
MAPK8IP2 ADGRL1 EPHA8 PPFIA2 ASCL1 SLC17A6 DUSP26 CPLX1 DLL3 NELL1 CELSR3 CABP7 KCNH3 CHRM4 ADCY1 RAB39A FBLL1 RIMBP2 CHRNB2 INA BARHL1 GPRIN1 NCAN MAPT SYT4
DNAJC6 STMN2 STMN3 SYN1 CCDC177 SULT4A1 MAP1B DLGAP3 CLVS2 ZIC5 RCOR2 IGFBPL1 DRD2 DBH TMEM74 NHLH1 RIMS3 UNC79 ST18 NCAM1 DPYSL5 TCEAL5 CHD5 HOXD10 RUNDC3A
PCDH8 NKX2-2 KCNMB2 BRSK1 DAZ2 DAZ4 DAZ1 PHF21B SPANXN2 MEST FERD3L HOXA10 MEP1B SCGN GNAO1 PSIP1 SHISA7 MYOD1 SV2B NTN3 SEC11C ZDHHC22 CRABP1 RP3-403A15.5 STMN1
LHFPL4 HMGN2 AC138969.4 POU3F2 LMO1 KCND2 HCN3 MAST1 EYA2 ANKRD13B FOXO6 ENO2 CLSTN2 PODXL2 MAPK4 FBXL16 ELAVL3 DTNA SYT1 SLC8A2 RP3-422G23.4 CKB GSE1 PDZD4 TMEFF1
TMOD2 NRTN KCNH2 ST8SIA5 BHLHE22 MAPK8IP1 NKAIN1 TCEAL2 NRXN2 WNK2 KCNQ2 CCP110 AKAIN1 KLHDC8A VENTXP5 NMNAT2 ISL1 SOD1P3 SNAP25 TUB GRM2 TUBA1A KRTAP5-1 INHBE KCNK16
TMEM63C PGBD5 REC8 USP41P GDI1 INPPL1 SATL1 MYEF2 TMEM198 BECN2 L1CAM SEZ6L GRM4 GSTM3P1 KNOP1P5 FNDC5 NETO1 ONECUT2 ARHGAP33 TTC9B CNTNAP2 FGF21 DLK1 CRHR2 HOXD3
NPTXR CDKN2C PKIB LHX3 TMEM207 PHYHIPL TP73 HOXA9 SRRM3 SNTB1 RIPPLY2 TGIF2LX DLX1 PGAP1 SBK1 COCH ILF3 THSD7B CNIH2 MPPED1 NKAIN2 CELSR2 CKMT1B AC092159.1 MYT1
MAGEC1 SPTBN4 EBF3 CACNA2D1 PKD1 FAM163B TUBB2B ADD2 PAQR4 KCNJ4 FOXG1 ZIC3 PRIMA1 GDAP1 ABCC8 TMEM178B LINGO2 KIF19 SNAI1P1 PDIA2 CADPS PROX1 GRIK3 GRP MYO3A
MANEAL INHBC CRACD VN1R11P SNCB KCNH4 KLHL23 FAM222A SUGP2 HPCA ZNF711 TFDP1 GHRH STMN4 TRIM36 SSTR3 SMC1A HOXD13 DDX11 NRXN1 PSD PIANP UGT2A2 SOX1 NXPH1
